Gene set: PMC5987482-12864 2018 4810 MOESM5 ESM.xlsx-Iso3 Up Down-Unnamed 59
Species: Homo sapiens
Database: Enrichr library Rummagene signatures
Study: PMC5987482
Set type: gene sets mined from supplementary tables of open-access papers
Resource: https://rummagene.com/

Labelled up (1100):
TIGD4, SAMD10, SYCE2, RBKS, GRHL3, PHYHIPL, GSC, IGFBP4, UNC5CL, RNF32, NSUN7, NLRP3, GPHA2, PCP4, PLEC, DNAI7, MYD88, PPM1M, CFAP90, RAB9B, SLC4A8, TMEM92, CFAP53, KIF24, PLIN2,
LRCH3, CLTRN, JAM2, CD99, WIPI1, KRT7, ADAMTS13, SLC5A5, NIPSNAP3A, TMEM8B, KCNE4, PPAN-P2RY11, FAM110C, TNFSF10, PLA2G7, PARP3, F8A1, PTPRE, FAM162B, DKK3, PRR27, ITGAX, TXNRD3, MGAT5B, ANKRD1,
KRTDAP, AP3B2, SLC16A4, WASH4P, LEP, HAAO, LCE1F, ASMT, ISLR2, SACK1B, NUTM2G, F8A2, LAMP3, ADRA1B, AGBL2, ETFBKMT, RGS3, SERPINF1, TAS2R30, ADGRB2, CLIP3, FSTL4, TIRAP, CPXM1, SYT16,
TRPM3, PCDH19, RAMP2, VAMP8, CXCL2, ADCY7, TAS2R43, RAD9B, MICAL2, HLA-DQB1, PLEK2, TWIST2, NIPSNAP3B, RBP4, VAX1, ECHDC3, HAND2, ORAI3, ANKRD37, HFE, HYAL1, RSPO3, PKP1, HCST, ADAP2,
MCMDC2, PCSK9, ACE, PCDHA9, TBXT, TMC6, MAPK8, SOX6, SIPA1, GPR173, MNMIP1, LGALS7B, TTC21A, SPARC, ZC3H12A, WDR24, KRTCAP3, GGT1, CRLF1, MSH5, CFAP70, GGTLC2, PARP14, LY96, PCDHGB5,
ANKRD13D, PRDM14, IGFL4, TMEM200C, GPR19, CH25H, TNFAIP2, CALHM2, RABEP2, KLRC4-KLRK1, IL12A, MYLK4, ARHGAP24, ATP8A2, SRGAP2, ZNF653, C2CD4A, CRAT, TMBIM1, RAB3A, MATN3, RDH12, PCSK4, CDK2AP2, ACACB,
PRSS1, TCP10L, NCCRP1, SYDE1, ACER1, PRSS8, UNC93B1, TAS2R36, AZGP1, DCHS1, SLPI, WFDC2, HLA-DQA1, TMEM45B, HIGD2A, STK32C, NINL, TMEM42, ARL14, DAAM2, GGT2P, ILDR2, USP54, PRPH, SP100,
BAIAP3, S1PR5, GBGT1, AMY1C, TRPA1, SHC2, HIF3A, HYAL3, ADCY2, TBX4, LMO2, LMO1, CRY2, VAMP5, ACSS2, TMEM140, APOBEC3D, ZCCHC12, CRB3, HIGD2B, STON1-GTF2A1L, PLEKHG5, NANOS3, LEKR1, WASH2P,
EFEMP1, TRIM56, CABCOCO1, ADAMTSL3, PIK3IP1, SLIT1, EDN1, CYP7B1, GRIP2, PRSS3, PCDHAC2, TEDDM1, PAK3, RTL5, FBXO15, SERINC2, PCDHA10, PIWIL2, ZNF880, STON1, KBTBD12, RANBP3L, LBX2, MICA, VAX2,
PAOX, DEFB1, DGKA, OLFM1, ZFPM1, TMEM169, ADPRH, CDH6, GBX2, ITGA3, PRDM9, ZNF25, B4GALNT4, RRM2, KRT19, APOL6, CCDC180, HSD11B2, ADGRG1, RTN1, ZNF354C, EFCAB3, GGTLC3, CNTNAP3, MPZL3,
SBSPON, ENTREP1, PALM2AKAP2, GRB7, ITPRID1, CCNA1, SPAG6, PCDH1, C5, KSR2, FAM24A, PRRT2, DLG4, HMX2, CHRNE, IGFL2, MVB12B, TCEAL7, B3GALT4, MYOM3, JAK3, SYT17, TAS2R31, PTPN20, GCOM1,
LCE1C, SYTL1, PTGR1, GPR162, CLDN16, SYCE3, BBLN, PDZK1P1, RAX, NTRK2, RAB39B, CELSR3, ATP2A3, SYNGR4, FCHSD1, RAB33A, LCE1E, FITM2, SLC9A2, GGTLC1, TEKT3, CRISPLD2, TRAF1, ZNF341, DMRT2,
MELTF, MEFV, MOB3C, SDC4, SLC9B1, C4B_2, USP35, NEK10, FSTL3, APOBEC3G, G6PC2, DHRS9, PMFBP1, AKR1C2, ABCA7, KHDC1L, RBP7, NUTM2D, SIGLEC14, CFI, GABRE, DDX60, ZFP37, NLRC3, ZNF679,
ARHGDIG, KIAA1755, RAMP1, LIF, ECEL1, SNX33, DNM1, AFAP1L2, APBA1, MAP7D2, RIMBP3, CDSN, TCEAL3, STAB1, NRBP2, SLC25A52, RAB19, CNTNAP3C, CTSF, FN1, CNN1, BMERB1, MYLK, ZFYVE27, SULT1A4,
CDH3, ACCS, SCUBE3, CMKLR2, IRAK3, SSH3, PIEZO2, DLK2, PACSIN1, NRG4, FBN1, ASB4, SNED1, OVOL2, SFRP5, ISG20, WDR97, PRH1, NEK11, PLCD1, CCDC92, UNC13A, GMIP, AGPAT2, SLFN5,
CCDC57, ACTRT3, NEIL1, IGFL3, TCEAL5, AKR1C1, HLA-DQB2, TCN2, DNAH7, APOD, MYL9, DRC12, ADAMTS15, PORCN, NPFF, CASTOR3P, C1R, TMEM200B, THBS4, CDA, RTN2, SFRP2, PRAF2, SPATA33, ST6GALNAC2,
LNX1, MMP19, RAB43, FHIP1A, FER1L5, TFPI2, GPNMB, CRTAC1, CCK, NHLRC1, HCN2, PRR15, FOXA2, CCDC170, SLC2A14, CTNND2, NKX2-3, DAPL1, APLF, ZNF506, RFX2, GADD45G, CYP4F3, DECR1, ZNF385C,
SLC2A10, SPACA5B, DMRT1, PLXNA4, TRPM6, HSF2BP, NUP62CL, ETNPPL, NOXA1, RHBDL3, PDE1B, RPTOR, FGD1, CIART, UTY, FXYD6, TSPAN4, PUDP, CDC42BPG, GSN, TRIM55, YBX2, CPA4, GGT3P, KCNRG,
VEGFC, NRGN, GDF9, KIRREL1, NGF, KIF13B, ARMCX2, SLC16A13, ST8SIA6, ADARB2, SPAG17, PLAU, FBLN7, PSMB9, STYK1, IGFBP6, WNT4, IRF4, NGEF, RSPH9, ZBTB20, SLC25A51, SPSB1, CASP4, ABHD1,
MAPK15, WNT11, ADAMTS2, SOWAHB, DCUN1D3, POLN, PLCB2, TMCO4, ABCB4, H2BC18, H2BC13, PRR5L, COL27A1, VIPR1, SLIT3, C4A, IDNK, SLURP1, NEU3, ITGA9, IRF6, CCDC152, TTC39B, DDX25, IMPG2,
KRT80, AIRE, ROBO3, BARHL2, ERAS, TENM4, CTF1, ITGA11, ADORA1, PGM5, GPRC5A, STRA6, PTPN6, TBC1D10A, SEMA5B, FGD3, SCARA3, PBX4, PPP1R3F, ZNF729, ZNF107, LOXL1, PROCA1, SVEP1, ATP6V1B1,
CEL, ZDHHC1, ARFRP1, CYP8B1, KDF1, NT5E, KCNE3, PJVK, ICOSLG, LPL, WNT16, ACP3, AMT, RIMBP3B, CAPN5, FBLL1, HLA-DQA2, CPT1C, MMP24, ZNF532, PPFIA4, IGFBP3, GSDMA, SPATA4, CASKIN2,
NOTCH1, KLK7, PCSK1, HVCN1, SCUBE2, NPY, C1S, PRRT1, DAPK2, SCARF2, STX1A, PDE7B, COLQ, HLF, HMCN1, IL18R1, SLC16A12, HTR3A, CRYAB, SPINK5, POU2F2, VWA1, CRYGD, ANXA1, BEAN1,
HYDIN, OASL, CD1D, TLX3, SHF, MEIS3P1, APOE, BRICD5, GCNT2, TMEM217B, FRG2C, NAAA, CLIP2, CFAP57, AMY2A, ENPP5, LY6D, SLFN12L, PYROXD2, CARD9, PAX7, RIMS2, TRPM8, ACADS, ANXA9,
TGFB1I1, ZFP28, NAT1, USP51, VIPR2, TPRG1, MAGIX, NUTM2F, BMPER, NIPAL1, COL6A2, TGFB3, MMP15, DENND6B, CCDC87, RBM24, SIRPB1, LPAR6, POSTN, TMEM184A, CYS1, WASH6P, EEF2KMT, GAB3, FRG2B,
DNAJC25-GNG10, F8A3, DND1, PGF, CCNJL, CPTP, POLR2M, OXTR, IGFBP7, FHAD1, PDGFRA, MTCL3, ST6GALNAC1, CLDN7, PALM, ZNF121, EMCN, TP53INP2, GPX3, SCN3A, RIBC2, AMY2B, NOL4L, LMTK1, SHD,
SNTG2, PF4, PCK1, FLI1, NR2E1, SHANK2, BARX1, CCDC39, SYNGR3, CASP5, TAS2R20, MACROD2, LMO7, NUTM2B, MAGEE1, APOBEC3H, KLF14, SPSB2, NOS1AP, DPP7, LARGE2, RASSF4, CNTNAP3B, SORCS1, GPRASP1,
ANK1, ABLIM2, COL5A1, RNF180, NRK, MROH8, PF4V1, PLPP2, SOX18, PPEF2, BOLA2B, STAP2, PRB4, GARIN5A, FBXL8, PRB2, EFCAB6, AMY1A, PSMD5, CRABP2, FOXB1, PLAAT3, IKBKE, WDR93, DSG1,
PCDHB2, SHISA4, MYPN, FREM1, ZNF91, CYRIA, COL26A1, CRIP1, PLEKHG6, HEXIM2, EFCAB5, RBP1, OLFM2, RHBDF1, EVA1A, CELF5, PIP5K1B, FXYD6P3, ECT2L, NHLRC4, ADAMTS16, EPHB6, PRKN, ANKRD40CL, C1RL,
UBTD1, IGSF10, ST6GAL2, ADHFE1, FRG2, RILP, NMNAT3, KLRK1, ABTB1, NIPAL2, NTS, PRDM7, MICB, GRIK4, BRINP2, LY6G6C, ASB9, KRT15, SULT1A3, CD70, MAOB, CCDC110, CR1L, SPACA5, SCEL,
TAS2R33, TMEM134, FCGBP, CYBB, SHROOM2, DYRK1B, CTSZ, IL22RA1, ZNF208, PODXL2, CCDC146, UPK3B, RIBC1, AP1M2, ZNF486, ESRP1, DNER, CORO6, LUM, NAT2, WASH3P, LGALS7, SDR16C5, GRAMD1C, TMC1,
ADAMTS18, PTGS2, CXCL3, CASTOR2, RYR1, SNAI2, SPTLC3, RAB30, TRIM38, H2AJ, ADGRF5, ANTKMT, TP73, LIPH, TFDP3, ZSWIM5, FAXDC2, UPK1A, FAM86B1, CLSTN2, MAMSTR, PRSS2, SIGLEC10, ARHGAP23, MPL,
POU2AF1, CFAP299, PRSS3P2, LGALS1, SYTL4, CXCL1, TMEM178A, LCE1B, REC8, SULT1A1, ZNF722, B3GNT9, SLC35C1, PKDCC, KHDC1, PLEKHF1, PPAN, CTXN1, SLC2A3, C1QTNF3, ZC2HC1C, SIGLEC5, LRRK2, PRICKLE2, TESMIN,
ADAMTS8, DNAJC25, SLC30A10, SLFN12, BOLA2, SOX3, TAS2R46, CCNO, ZNF99, TUBB3, PARVB, USP20, FAM24B, AKNA, BAALC, MLH3, DKKL1, FMO4, IGSF9, PRB1, APOBEC3B, TMEM266, H2AC4, STAT6, NTF3,
TMEM37, BTBD19, PAPPA, RAB27B, TNC, SFTPB, SCN8A, TFDP1, CEACAM19, TLR3, HSD17B14, WNK2, RDH16, DENND2A, DYNLRB2, SIGLEC16, FOLR1, RASAL1, PALMD, GPR39, SBK1, MAP6, FERMT1, FRMPD2B, MEIS3,
MKX, MYCN, HNMT, CFAP221, TMEM63C, KBTBD4, CHST8, AREG, EPSTI1, WTIP, FAM86B2, SLC44A3, RGS5, CACNB1, NOS3, MYZAP, GAL3ST4, AGFG2, AK7, PVALB, KRT1, IER5L, CFAP251, MST1R, NR5A2,
TAS2R45, PPP1R3C, MAT1A, COL25A1, MINAR1, MAP3K14, LHX1, RNF122, KCTD19, FLNC, IRF7, CLIC5, R3HDML, PDE6B, BCL3, GJC3, AMY1B, RNF207, SDR42E1, TRPM4, OAZ3, PLXND1, KDR, PTN, TBXAS1,
APOBEC3F, TAS2R50, DSC1, ADAM19, P2RX4, TM4SF20, CYP1A2, MTCP1, AKR1C3, TMEM217, PLEKHB1, CORIN, SERPINB4, ATOH7, WASHC1, PYGO1, CCDC40, MRO, FAM156B, OLIG1, KRT2, CD52, CFAP61, THBD, ZDHHC12,
NOL3, ZNF365, CERKL, CSRP1, SIRPG, OSMR, FRMPD2, MAP2, CYP26B1, PARP9, ZCCHC18, CDK18, ARMCX4, NRTN, CAMK2N2, STX1B, ACOT4, WDR72, PNKD, CSGALNACT1, SPINT1, THEM5, ARMC3, CCDC89, MEIS3P2,
PPFIA3, AKR1C4, PLBD1, SERPINB3, PDZD4, ECM1, NTRK3, SEMA6B, TM7SF2, TSPAN11, MMP2, PRH2, EBF1, RIMBP3C, ADRA1A, AGAP1, NXPH2, TSPAN9, CCL2, PGGHG, AGER, ARHGEF5, TSTD1, WFDC8, CXCL12,
AMPD3, CFAP95, PHYHD1, MAP1LC3A, ZBTB46, CYP2S1, TMSB15A, SFRP4, SULT1A2, PRB3, TAS2R19, SLC35D2, MAP4K2, MLANA, CABP5, PRSS53, CNTFR, NUTM2E, GOLT1A, EXD1, ZNF878, ADAMTS1, MEI1, DPYSL4, GFRAL,
SHC3, ZNF688, IGSF11, ANKRD23, PNMT, PCDHB16, H2AC8, ACTBL2, HACD4, TMEM176B, RENBP, TTLL3, DNASE1L2, MSR1, ALDH2, ADGRF4, BEND5, PRICKLE4, LRRC34, SPTSSB, STX11, HOXB8, CENPI, IL20RB, CDHR1,
KRT222, NLRC5, PSMB8, CR1, GFI1, TPPP3, NR4A1, NOTCH4, HLA-DRA, CD74, FAM149A, ZNF185, PDZK1, EHD2, FGF11, DNAAF4, IFIT2, CXCL17, EPS8L2, DGAT2, HPD, MC5R, ZNF667, ADSS1, RASSF9,
NUTM2A, SHISAL1, RNASE1, N4BP2L1, BMP3, OAS3, ZMYND10, C4B, KIAA1958, SMTNL2, LY6K, HTRA1, MAMDC4, ARHGEF15, OLFML2B, FAM156A, SYNDIG1, CDCP1, GDPD3, CCDC73, CHGB, ACER2, ZNF735, GPR85, SIGLEC11
